# G protein-coupled receptor signaling pathway coupled to cGMP nucleotide second messenger (GO:0007199)

Organism: Homo sapiens
Source: miEAA, GO Annotations indirect mature

microRNAs (12):
hsa-miR-6839-5p, hsa-miR-4782-5p, hsa-miR-26b-5p, hsa-miR-142-3p, hsa-miR-1468-3p, hsa-miR-124-3p, hsa-miR-1299, hsa-miR-378j, hsa-miR-548p, hsa-miR-516b-5p, hsa-miR-148b-3p, hsa-miR-5706
